Organism: Homo sapiens
Source: miEAA, NPInter mature

microRNAs (1):
hsa-miR-22-3p

microRNA set: Gal-1
